Organism: Nakaseomyces glabratus CBS 138
Source: Gene Ontology annotations
Aspect: cellular component
Evidence codes: IEA electronic annotation

Genes annotated directly (1):
- KAR3 (Kar3p): located in, IEA

GO term: microtubule minus-end
The end of a microtubule that does not preferentially grow (polymerize).
Identifier: GO:0036449
Synonyms: microtubule minus end
Parent terms: is a microtubule end
